# amelogenesis imperfecta type 3C

Organism: Rattus norvegicus
Source: Alliance of Genome Resources disease annotations
Evidence codes: IEA electronic annotation

An amelogenesis imperfecta type 3 that is characterized by hypocalcified enamel in both the primary and secondary dentition and that has material basis in homozygous mutation in the RELT gene on chromosome 11q13.

Associated genes (1):
- Relt (RELT, TNF receptor): implicated via orthology, IEA based on RELT (Hsa), Relt (Mmu)

Identifier: DOID:0111722
Synonyms: AI3C; amelogenesis imperfecta, hypocalcification type, autosomal recessive; amelogenesis imperfecta type IIIC; RELT-RELATED CONDITION
Parent terms: is a autosomal recessive disease; is a amelogenesis imperfecta type 3
